Metapseudomonas otitidis: curated Gene Ontology annotations
Source: UniProt-GOA
Evidence codes: IDA direct assay

beta-lactamase activity (molecular function, GO:0008800)
- pom1 (Metallo-beta-lactamase domain-containing protein): enables, IDA PMID:25512428
